Organism: Homo sapiens
Source: Harmonizome dataset DisGeNET Gene-Disease Associations
Set type: disease
Association: gene-disease associations curated from genetic association studies
Measurement: genetic association by data aggregation from genome-wide association and other genetic association studies

Genes (24):
MVK, EBI3, FCGR3B, PSMD12, P4HB, DOCK11, ADIPOQ, CD14, IL18R1, DNLZ, FOS, IL1B, POLG2, FSCN1, FCGR3A, TNFRSF1A, IL1A, MEFV, MPP1, NLRP3, PIK3R3, TNF, ERG, IL2RA

Gene list: Tumor Necrosis Factor Receptor 1-Associated Periodic Syndrome
Link: https://www.disgenet.org/browser/0/1/0/C3889136
